Organism: Homo sapiens
Source: Probes & Drugs

Targets (4):
- CTSL (cathepsin L): biochemical pActivity 6.22
- CTSS (cathepsin S): biochemical pActivity 6.4
- PTPN13 (protein tyrosine phosphatase non-receptor type 13): biochemical pActivity 4.85
- PTPRC (protein tyrosine phosphatase receptor type C): biochemical pActivity 5.85

Compound: PD119624
